Organism: Caenorhabditis elegans
Source: WormEnrichr library GO Biological Process GeneRIF
Set type: genes linked to the term through PubMed papers that mention both

Genes (65):
- abl-1 (F-actin binding domain-containing protein;Tyrosine-protein kinase;Tyrosine-protein kinase abl-1)
- alp-1 (LIM zinc-binding domain-containing protein;PDZ and LIM domain protein Zasp)
- apr-1 (Adenomatous polyposis coli protein;Adenomatous polyposis coli protein-related protein 1)
- aspm-1 (Calponin-homology (CH) domain-containing protein)
- atn-1 (Alpha-actinin, sarcomeric)
- cas-1 (Adenylyl cyclase-associated protein;C-CAP/cofactor C-like domain-containing protein)
- cdc-42 (Cell division control protein 42 homolog)
- chc-1 (putative clathrin heavy chain 1)
- cmd-1 (Calmodulin;EF-hand domain-containing protein)
- cyk-4 (Rac GTPase-activating protein 1)
- dhc-3 (Dynein Heavy Chain)
- dlg-1 (Disks large homolog 1)
- dys-1 (Dystrophin;Dystrophin-1)
- erm-1 (Moesin/ezrin/radixin homolog 1)
- exc-6 (Excretory canal abnormal protein 6)
- fhod-1 (FH1/FH2 domain-containing protein 3;FH1/FH2 domain-containing protein 3-like;Formin HOmology Domain)
- ketn-1 (Kettin homolog)
- klp-15 (Kinesin motor domain-containing protein)
- klp-16 (Kinesin motor domain-containing protein)
- klp-18 (Kinesin motor domain-containing protein)
- klp-19 (Kinesin-like protein klp-19)
- knl-1 (Outer kinetochore KNL1 complex subunit knl-1)
- let-502 (Rho-associated protein kinase let-502)
- lin-5 (Spindle apparatus protein lin-5)
- lmn-1 (Lamin-1)
- mec-17 (Alpha-tubulin N-acetyltransferase 1;N-acetyltransferase domain-containing protein)
- mei-1 (Meiotic spindle formation protein mei-1)
- mei-2 (Meiotic spindle formation protein 2)
- mrck-1 (Serine/threonine-protein kinase mrck-1;non-specific serine/threonine protein kinase)
- msp-51 (Major sperm protein 19/31/40/45/50/51/53/59/61/65/81/113/142)
- nud-1 (Nuclear migration protein nudC)
- pak-1 (Serine/threonine-protein kinase pak-1)
- par-2 (RING-type domain-containing protein)
- par-6 (Partitioning defective protein 6)
- pfn-1 (Profilin-1)
- pph-6 (Serine/threonine-protein phosphatase 6 catalytic subunit)
- ppk-1 (PIPK domain-containing protein)
- ptl-1 (Microtubule-associated protein)
- ptrn-1 (Patronin (microtubule-binding protein) homolog)
- rab-5 (small monomeric GTPase)
- rack-1 (Small ribosomal subunit protein RACK1)
- rho-1 (Ras-like GTP-binding protein rhoA)
- sem-5 (Sex muscle abnormal protein 5)
- sma-1 (Spectrin beta chain)
- sma-5 (Mitogen-activated protein kinase sma-5;Protein kinase domain-containing protein)
- spd-1 (Protein regulator of cytokinesis 1)
- syd-1 (Rho GTPase-activating protein syd-1)
- syd-2 (Liprin-alpha)
- syg-1 (Ig-like domain-containing protein;Synaptogenesis protein syg-1)
- tbcb-1 (Tubulin-specific chaperone B)
- tmd-2 (Tropomodulin)
- txdc-9 (Thioredoxin domain-containing protein 9)
- unc-115 (Actin-binding lim zn-finger protein limatin involved in axon guidance)
- unc-116 (Kinesin heavy chain)
- unc-15 (Paramyosin)
- unc-33 (Amidohydrolase-related domain-containing protein;Protein unc-33)
- unc-44 (AO66 ankyrin;Ankyrin-2;Trans-sialidase;UNC-44;ZU5 domain-containing protein)
- unc-45 (UNC-45/Cro1/She4 central domain-containing protein)
- unc-60 (Actin-depolymerizing factor 2)
- unc-82 (Protein kinase domain-containing protein)
- unc-98 (Zinc finger protein unc-98)
- zen-4 (Kinesin-like protein)
- zyg-1 (putative serine/threonine-protein kinase zyg-1)
- zyg-8 (Serine/threonine-protein kinase zyg-8)
- zyx-1 (Zyxin)

Gene set: cytoskeleton organization (GO:0007010)
